hsa-miR-542-5p
Homo sapiens, DIANA-TarBase v9

Targets supported by HITS-CLIP (449):
ABCA3, ABHD2, ABR, ACAD9, ACSL1, ADCY6, ADD1, ADD3, ADGRB2, AFG3L2, AGGF1, AGTPBP1, AK5, AKIRIN2, AKT3, ALDH1A1, AMER2, ANXA11, AP1B1, AP2B1, APBA1, ARFGEF2, ARFGEF3, ARFRP1, ARHGAP32,
ARHGEF10, ARHGEF3, ARID4B, ARNT, ARNT2, ASH1L, ATG7, ATP11C, ATP13A1, ATP2A2, ATP2B4, ATP5PB, ATP6V0A1, ATP6V1A, ATP9A, ATXN1, ATXN1L, AUH, BDH1, BMP4, BOD1L1, BRICD5, BRPF3, BTRC, CACNA1E,
CACNA2D1, CALM1, CALM2, CALM3, CAMK1D, CAMK2B, CAMTA1, CAMTA2, CAPRIN1, CASC3, CBLB, CCDC25, CCNL1, CCNY, CCP110, CDC16, CDC42EP4, CDV3, CELF1, CEP170, CEP19, CHD2, CHD3, CHGA, CHST2,
CITED2, CLIC1, CLIP3, CLSTN2, CLSTN3, CNKSR2, CNNM2, CNOT9, CNTNAP1, COPG1, CPNE8, CPSF1, CRBN, CRTC1, CSMD1, CTNNB1, CUL3, DCP1A, DDAH1, DDHD2, DDX6, DENND4B, DGKI, DLC1, DLD,
DLG4, DLGAP3, DLGAP4, DOCK4, DOCK9, DPP6, DPY19L4, DPYSL3, DRG2, DTNA, DUSP10, DUSP16, DUSP18, DVL3, DYRK1A, EDRF1, EEF1A2, EFNB2, ENDOD1, ENSG00000125695, ENSG00000241489, ENSG00000262526, ENSG00000267740, ENSG00000272410, ENSG00000280893,
ENSG00000281348, ENSG00000283515, ENSG00000285000, ENSG00000288591, EPAS1, ERAP1, ERBB3, ERN1, ESRRG, EXOC2, FAM168A, FAM193B, FAM219A, FAR2, FARSB, FBLN1, FBXL20, FBXL5, FBXO11, FBXO32, FBXO33, FBXO41, FBXO45, FLNB, FLOT2,
FLRT3, FMNL1, FN1, FOXK2, FRS2, FRY, FUT8, GABARAP, GABBR2, GABRB2, GABRB3, GAPDH, GBA2, GFAP, GJB1, GNL1, GNPTAB, GNS, GON4L, GPI, GRAMD1A, GRB2, GREB1, GRHL2, GRIK3,
GRIN2D, GRINA, GSR, GTPBP10, GTPBP6, HACD3, HACL1, HARS1, HCN1, HEATR5B, HEPACAM, HERC3, HID1, HIPK1, HK1, HLF, HSF1, HSPA2, HSPA4, HUWE1, IDS, IGSF10, ILF3, IMMT, INTS1,
IQGAP1, IQSEC1, ITGA6, JAG1, JAM3, KBTBD11-OT1, KBTBD2, KBTBD3, KCNC2, KCNC3, KCNQ5, KCNT1, KCTD16, KCTD20, KDM1A, KDM4B, KLHL7, KMT2A, KPNA3, KPNB1, L2HGDH, LAMB1, LANCL2, LIX1, LSM4,
MAGEF1, MAGI2, MALT1, MAP3K9, MAP7D1, MAPK6, MBNL1, MCHR2, MEGF11, MLH1, MORC3, MPPED1, MRM3, MRPL21, MRPL45, MSANTD4, MSL1, MTG2, MTMR14, MYBPC1, MYH9, MYLK, MYOM2, MYORG, NACC1,
NADSYN1, NAPA, NBEA, NCKAP1, NDUFA11, NECTIN3, NEDD9, NEGR1, NEU1, NF1, NFIA, NFIX, NIPBL, NLRP2, NME1, NOP56, NOTCH1, NR3C1, NUDT9, OCA2, OLFM3, P4HTM, PAGR1, PAK4, PALLD,
PCBP4, PCCB, PCDH1, PCDH7, PCDHB14, PCLO, PDE4B, PDGFRA, PDIA3, PDPR, PDZD2, PDZRN3, PEG3, PELI3, PELO, PFKL, PGPEP1, PI4KA, PIK3AP1, PIK3CA, PIK3R4, PIP4K2A, PITRM1, PLEC, PLEKHA8,
PLPPR1, PLPPR4, PLXNB2, PPIP5K2, PPP2R2C, PREX1, PRICKLE1, PRICKLE2, PRKACA, PRKCB, PRKCG, PRKD2, PRKDC, PROX1, PRPF8, PRRC2A, PRRC2C, PRRT2, PRUNE2, PSMD10, PSMF1, PTCH1, PTGS1, PTPRD, PUM2,
PUS7L, RAB30, RAB32, RAB7A, RAF1, RANBP6, RBBP6, RBM10, RBSN, RCAN2, RECK, REPS1, RERE, RFX1, RFX3, RGPD5, RHOB, RNF115, RNF146, RNF169, RNF34, ROBO1, RPL19, RPS2, RPS6KC1,
RPTOR, SALL2, SCAMP2, SEPTIN3, SHOC2, SIRT1, SLAIN1, SLC24A2, SLC25A37, SLC41A1, SLC43A3, SLC4A8, SLC5A11, SLC5A6, SLIT3, SLITRK5, SLMAP, SMAD4, SMCR8, SMOC2, SMYD3, SNX10, SOCS7, SPEG, SPEN,
SPTAN1, SRCIN1, SRGAP3, SRSF11, SRSF3, STARD7, STEAP3, STIP1, STK24, STRADA, SUFU, SULF1, SVIL, SYN1, SYNE2, SYNPO2, TADA2B, TATDN2, TBC1D20, TBC1D30, TBC1D9B, TBR1, TBX3, TCF4, TENM3,
THRAP3, TIAM1, TLN2, TMEM201, TMEM245, TNIP1, TNNT2, TOP2B, TPST2, TRAK2, TRAPPC8, TRIM28, TRUB2, TTBK2, TXNRD1, TYW5, UBA1, UBE2Q1, UBTF, USP14, USP9X, VPS39, VPS8, VWF, WASL,
WDR11, WDR17, WDR59, WDR7, XK, XRN2, YEATS2, YLPM1, ZBTB33, ZBTB4, ZCCHC2, ZDHHC12, ZER1, ZHX3, ZKSCAN1, ZMAT4, ZMYND8, ZNF148, ZNF367, ZNF532, ZNF536, ZNF646, ZNF8, ZNFX1

Targets supported by HITS-CLIP, PAR-CLIP (40):
AAK1, ADIPOR2, AHCYL1, ANKRD17, ANKRD52, ARPP19, BAZ2A, BTBD7, CC2D1B, CCT8, CLUH, DENND1A, DMXL1, EFR3B, EHD1, GNPDA1, GOLPH3, HIPK3, ILRUN, JUP, LARP1, LRP1, MAP3K4, PFAS, PI4KB,
PPP2R1A, PSMB2, PUF60, RICTOR, RPL11, SMAD3, SOS1, SPIRE1, TAOK1, TCERG1, TET3, TLCD3A, TNPO2, ZBTB37, ZNF609

Targets supported by PAR-CLIP (472):
KDM3B, GRN, MAP2K6, USP21, CHST15, SLC39A3, IGFBP4, KMT2D, OGFR, NUBPL, PCBP2, FDFT1, PPIF, EHD2, WDR19, PGRMC2, KMT2E, SEC24B, ITSN2, RLIM, WDFY1, NRG4, ALDH9A1, INSR, ROCK1,
ILK, WNK1, ZNF706, CDCA7L, PRR14L, SUPT7L, MBNL2, CNOT7, ASB7, EPB41, MTARC1, RBM33, GIGYF1, MYO3B, NSD1, MX1, MCM3, LARP4B, MTCL2, GDI2, RNF2, CHTF8, CCNA2, NCOR2, ZFP36,
GGA2, FNBP1, COPS3, BTG2, DDX27, ACLY, NUAK2, SLC7A1, SENP1, GPR180, SLC6A8, GATAD2B, KRT8, SEC24C, ZNF710, ANAPC7, U2AF2, OSBP, STAMBPL1, IL6ST, YME1L1, HCFC2, CCDC71, POLDIP3, ZBTB22,
ENOX1, STXBP1, SNU13, THBS1, TSC1, ZBTB7A, ELF3, CDC42EP2, SAE1, SLC1A5, SMARCD1, MT-ND5, MDH2, SUMO1, SNAPC3, POLR2F, MTHFD2, CDCA2, EIF4G3, PIP5K1A, MTF2, FAM53C, TRIM25, SEPTIN6, DUSP1,
CD81, AAR2, UBAP1, LYN, PABPC1, LRIG3, CNKSR1, CHST11, SYNRG, BIRC6, HACD2, COLGALT1, TMEM209, CBLL1, BMP2, SIPA1L3, PWWP2A, TMOD3, NAV2, SRPK2, VEGFA, SAMD4B, PRR12, BCLAF1, CNOT1,
IL2RB, COX6B1, PPARGC1A, TTLL12, AUTS2, MRPL19, YIPF6, H2AC25, SLC39A13, LZTS2, PLAG1, ARID1B, UFC1, CNEP1R1, ZNF644, PICALM, DNAJA3, STAU2, ZCCHC3, TET2, DBF4B, TPRA1, AUNIP, FHL1, ABCG1,
TAGLN2, FOSB, ASB3, PPP1R3D, FSBP, WDR47, IRS1, ACOX3, SLC7A5, OGT, PRKCSH, DUSP8, RASD1, TSG101, AGPS, UBL5, PYCR1, PLK1, ST7, RPL13A, XRCC5, SUDS3, RCL1, PROSER3, FAM149B1,
QRICH2, UBAP2L, WDR26, RNF10, SDHAF1, SACK1A, CD59, NUP62, TARS2, ERP29, RNPEPL1, BAMBI, SETD1B, ERLIN1, SEC31A, TRA2B, PRDM4, HSPA9, ELL2, TNRC6B, MEX3C, EPRS1, ZFP91, TCF7L2, RTN4,
ABHD4, MRPL49, TMBIM4, TGFBR2, RYK, GFPT1, UBE2K, NCS1, GIT1, MFSD6, NOC4L, YWHAE, P2RX3, SLC25A44, LSM2, MRPL4, LEPROT, ETV5, RAB8B, MANBAL, KLF3, RAB11FIP2, TNFRSF10B, NPLOC4, UXS1,
ARL13B, SLC29A3, GNL3L, FOSL2, UHMK1, KCTD1, RAB11FIP1, MT-ATP6, MAML1, TBC1D17, ARL8A, LPP, SMG7, TGFBRAP1, ELFN2, LRRC8A, DNAJC16, NR2F2, CNOT2, CDC42SE1, TCF12, ZNRF3, DRC8, MYO1F, S100A11,
OLR1, TOP1, RIMOC1, LRRC58, CPT1A, SNX33, CCR5, AIFM2, PPP1CC, TBC1D13, AKAP11, H2BC5, DPH2, ZFAND3, HINT3, KDM5C, ACTB, TMEM222, LPAR1, MAP2K7, LANCL1, NR6A1, SEPTIN2, ATF7, CNN2,
ABL2, STX17, CLEC17A, TXNDC11, ARF4, LAMTOR1, SHC1, VAMP2, ZDHHC9, TRIB1, TRAP1, MRPS18B, PER1, LMTK2, HOXC10, SNAP47, UBR4, SDCBP, SIRAL2, SIN3A, NDUFV1, GAN, YDJC, TRIM24, DPM2,
ENO1, KAT6B, SLC75A1, CYB5R3, RGS2, HSPH1, MED10, WIPF2, PEA15, RAB35, WSB2, TSLIG3A, KIAA1549L, PTPN6, CMTR2, UBAP2, RASSF5, BET1L, PEMT, SHMT2, LITAF, FHL2, TOB2, ADNP, DNAJB2,
ACOT9, CHAMP1, IPO7, SSR3, WWTR1, GNL3, MICU1, DICER1, RBM27, TARS1, ABCA1, YAP1, ATP2C1, DUSP14, ACTL6A, TRAPPC2L, FAT1, MBTD1, ABL1, SMDT1, TENT5C, SPSB3, IGF1R, TMEM192, LIMK1,
NDUFA2, ATP6AP2, CPOX, M6PR, NFKBIA, GPRIN1, ADAM21, HNRNPUL1, PHB2, SRRM2, AGO2, PSMD3, NRARP, FOXM1, CBR4, STAT1, KATNAL1, RMND5A, NFIC, COPB1, PHC3, RNF214, IRF4, PANK3, C2CD2L,
FAM222B, ZNF543, LDB1, DAZAP2, KMT2B, CPS1, DNAJA1, SETD2, DNAJB12, CEMIP2, PTGR1, H1-4, RFWD3, SLC25A36, CSE1L, SLC6A9, HIVEP1, TUSC2, GRM4, PHLDA2, RBM26, ARHGAP23, PLXND1, ANKRD49, ARFGAP1,
APEH, CAPZB, RFTN2, PSENEN, FNDC3A, CAPNS1, DCUN1D3, TTLL11, PLK2, HDGF, AMFR, DYNC1H1, CDKN1B, WAPL, SOX5, CHMP2B, TMEM167A, NR2C2, AFF1, BCL7A, TMEM259, NOL4L, NUSAP1, SLC38A1, MT-CYB,
PLCB3, NPM1, RGP1, KDM7A, VCPIP1, MKI67, PEDS1-UBE2V1, PMPCA, ZKSCAN8, MANSC1, HIF1A, H4C4, ADGRL3, LOC112694756, ZBTB41, ARB2A, JPH1, HVCN1, ALPI, OTUB1, STAT3, IPO5, VPS53, NKX6-3, DHX15,
BTBD3, NPHP3, SLC25A43, CCDC88C, DNM1L, ARHGEF17, PCNX3, PAN3, DCAF15, PXT1, DOT1L, TBC1D1, GMIP, PPP2R1B, EP300, GPT2, DCPS, MYC, ST3GAL1, MDM2, DHCR24, PHF12

Targets supported by qPCR (1):
MYCN
